Waardenburg syndrome
Rattus norvegicus, Rat Genome Database disease ontology annotations

A syndrome characterized by varying degrees of deafness, minor defects in structures arising from the neural crest and pigmentation anomalies of the hair, the skin and/or the iris of both eyes.

Identifier: DOID:9258
Synonyms: Klein's syndrome; Klein Syndrome; van der Hoeve Halbertsona Waardenburg syndrome; Waardenburg's syndrome; White Forelock (Poliosis) Syndrome with Multiple Congenital Malformations
Parent terms: is a autosomal dominant disease; is a syndrome; is a Multiple Abnormalities
Child terms with annotated genes: ABCD syndrome (1); microphthalmia with limb anomalies (1); PCWH syndrome (2); Waardenburg syndrome type 1 (2); Waardenburg syndrome type 3 (1); Waardenburg Syndrome Type 2 (5); Waardenburg Syndrome Type 4 (4)
Evidence codes: ISO sequence orthology; ISS sequence or structural similarity

Genes annotated directly (8):
- Aebp2 (AE binding protein 2): ISS from MouseDO
- Edn3 (endothelin 3): ISO from ClinVar PMID:25741868; ISO PMID:8630502
- Ednrb (endothelin receptor type B): ISO from ClinVar PMID:25741868; ISO PMID:8634719
- Mitf (melanocyte inducing transcription factor): ISO from ClinVar PMID:30311386; ISO PMID:8589691
- Myo6 (myosin VI): ISO from ClinVar PMID:25741868
- Pax3 (paired box 3): ISO PMID:12949970; ISO from ClinVar PMID:1349198; ISO from CTD PMID:18553554; 1 more
- Snai2 (snail family transcriptional repressor 2): ISS from MouseDO
- Tyr (tyrosinase): ISO from ClinVar PMID:13680365

Further genes annotated to more specific terms (7):
Mpz, Kitlg, Smoc1, Sox10, Mtfmt, Nrl, Ednrb<sl>
